GO term: embryonic hindlimb morphogenesis
Species: Canis lupus familiaris
Database: Gene Ontology annotations
Description: The process, occurring in the embryo, by which the anatomical structures of the hindlimbs are generated and organized. The hindlimbs are the posterior limbs of an animal.
Identifier: GO:0035116
Parent terms: is a embryonic limb morphogenesis; is a hindlimb morphogenesis
Aspect: biological process
Evidence codes: IEA electronic annotation; ISS sequence or structural similarity

Genes annotated directly (3):
- TWIST1 (twist family bHLH transcription factor 1): involved in, IEA
- TBX4 (T-box transcription factor 4): involved in, IEA; ISS
- OSR1 (odd-skipped related transcription factor 1): involved in, IEA
